GO term: positive regulation of skeletal muscle cell differentiation
Species: Macaca mulatta
Database: Gene Ontology annotations
Description: Any process that activates or increases the frequency, rate or extent of skeletal muscle cell differentiation.
Identifier: GO:2001016
Parent terms: is a positive regulation of cell differentiation; is a regulation of skeletal muscle cell differentiation
Regulates: positively regulates skeletal muscle cell differentiation
Child terms with annotated genes: positive regulation of skeletal muscle satellite cell differentiation (1); positive regulation of skeletal muscle fiber differentiation (2)
Aspect: biological process
Evidence codes: IEA electronic annotation

Genes annotated directly (2):
- GPC1 (glypican 1): involved in, IEA
- MEF2C (myocyte enhancer factor 2C): involved in, IEA

Further genes annotated to more specific terms (3):
- RBM24 (RNA binding motif protein 24)
- KAT8 (lysine acetyltransferase 8)
- CYP26B1 (cytochrome P450 family 26 subfamily B member 1)
